Organism: Caenorhabditis elegans
Source: Alliance of Genome Resources disease annotations
Evidence codes: IEA electronic annotation

Associated genes (1):
- rab-33 (Ras-related protein Rab-33): implicated via orthology, IEA based on RAB33B (Hsa), Rab33b (Mmu)

Disease: Smith-McCort dysplasia 2
A Smith-McCort dysplasia that is characterized by short trunk dwarfism with a barrel-shaped chest, rhizomelic limb shortening and that has material basis in homozygous or compound heterozygous mutation in the RAB33B gene on chromosome 4q31.
Identifier: DOID:0081271
Synonyms: SMC2
Parent terms: is a Smith-McCort dysplasia
